autosomal recessive intellectual developmental disorder 45
Mus musculus, Alliance of Genome Resources disease annotations

An autosomal recessive intellectual developmental disorder that has material basis in homozygous mutation in the FBXO31 gene on chromosome 16q24.

Identifier: DOID:0081209
Synonyms: FBXO31-RELATED CONDITION; INTELLECTUAL DISABILITY, AUTOSOMAL RECESSIVE 45; mental retardation, autosomal recessive 45; MRT45
Parent terms: is a autosomal recessive intellectual developmental disorder
Evidence codes: IEA electronic annotation

Associated genes (1):
- Fbxo31 (F-box protein 31): implicated via orthology, IEA based on FBXO31 (Hsa)
